microRNA set: GO0031295 t cell costimulation
Species: Homo sapiens
Database: miEAA, miRWalk GO mature

microRNAs (100):
hsa-let-7a-5p, hsa-let-7b-5p, hsa-let-7e-5p, hsa-miR-1-3p, hsa-miR-100-5p, hsa-miR-101-3p, hsa-miR-103a-3p, hsa-miR-106b-5p, hsa-miR-10a-5p, hsa-miR-1180-3p, hsa-miR-122-5p, hsa-miR-124-3p, hsa-miR-125a-5p, hsa-miR-125b-5p, hsa-miR-126-3p, hsa-miR-128-3p, hsa-miR-130b-5p, hsa-miR-133a-3p, hsa-miR-137-3p, hsa-miR-140-5p, hsa-miR-142-3p, hsa-miR-143-3p, hsa-miR-144-3p, hsa-miR-145-5p, hsa-miR-146b-5p,
hsa-miR-148b-3p, hsa-miR-149-3p, hsa-miR-155-5p, hsa-miR-16-5p, hsa-miR-17-5p, hsa-miR-181a-5p, hsa-miR-181b-5p, hsa-miR-183-5p, hsa-miR-185-5p, hsa-miR-186-5p, hsa-miR-18a-3p, hsa-miR-18a-5p, hsa-miR-193b-3p, hsa-miR-194-5p, hsa-miR-195-5p, hsa-miR-199a-5p, hsa-miR-205-5p, hsa-miR-21-5p, hsa-miR-216a-5p, hsa-miR-218-5p, hsa-miR-221-3p, hsa-miR-222-3p, hsa-miR-224-5p, hsa-miR-23a-3p, hsa-miR-23b-3p,
hsa-miR-24-3p, hsa-miR-26b-5p, hsa-miR-296-3p, hsa-miR-29a-3p, hsa-miR-29b-3p, hsa-miR-29c-3p, hsa-miR-302a-3p, hsa-miR-302b-3p, hsa-miR-302c-3p, hsa-miR-302d-3p, hsa-miR-30c-5p, hsa-miR-31-3p, hsa-miR-320a-3p, hsa-miR-330-3p, hsa-miR-330-5p, hsa-miR-331-3p, hsa-miR-335-5p, hsa-miR-33a-5p, hsa-miR-346, hsa-miR-34a-5p, hsa-miR-34b-5p, hsa-miR-34c-5p, hsa-miR-370-3p, hsa-miR-373-3p, hsa-miR-374b-5p,
hsa-miR-375-3p, hsa-miR-376a-3p, hsa-miR-377-3p, hsa-miR-378a-3p, hsa-miR-423-5p, hsa-miR-4326, hsa-miR-433-3p, hsa-miR-451a, hsa-miR-484, hsa-miR-489-3p, hsa-miR-500a-3p, hsa-miR-513a-5p, hsa-miR-519a-3p, hsa-miR-608, hsa-miR-652-3p, hsa-miR-7-5p, hsa-miR-744-5p, hsa-miR-766-3p, hsa-miR-9-5p, hsa-miR-92a-3p, hsa-miR-92b-3p, hsa-miR-93-3p, hsa-miR-93-5p, hsa-miR-99a-5p, hsa-miR-99b-5p
